Disease: Angiokeratoma Corporis Diffusum with Arteriovenous Fistulas
Species: Rattus norvegicus
Database: Rat Genome Database disease ontology annotations
Identifier: DOID:9000043
Parent terms: is a Fabry disease; is a Arteriovenous Fistula
Evidence codes: ISO sequence orthology

Genes annotated directly (1):
- Krit1 (KRIT1, ankyrin repeat containing): ISO from ClinVar PMID:20419355
